Organism: Mus musculus
Source: Gene Ontology annotations
Aspect: molecular function
Evidence codes: IBA biological aspect of ancestor; IDA direct assay; IEA electronic annotation; ISO sequence orthology; ISS sequence or structural similarity

Genes annotated directly (1):
- Naprt: enables, IDA (occurs in cytosol) PMID:25223558; IEA; ISS; IBA; 1 more

GO term: nicotinate phosphoribosyltransferase activity
Catalysis of the reaction: nicotinate + 5-phospho-alpha-D-ribose 1-diphosphate + ATP + H2O = nicotinate beta-D-ribonucleotide + ADP + phosphate + diphosphate.
Identifier: GO:0004516
Parent terms: is a ligase activity, forming carbon-nitrogen bonds
